# membrane protein complex

Organism: Drosophila melanogaster
Source: Gene Ontology annotations
Aspect: cellular component
Further genes annotated only to more specific terms: 611
Evidence codes: IEA electronic annotation

Any protein complex that is part of a membrane.

Genes annotated directly: part of, IEA (4):
Vps29 CG9240 tomboy40 Tom40

Identifier: GO:0098796
Parent terms: is a protein-containing complex; part of membrane
Child terms with annotated genes: glycosylphosphatidylinositol-N-acetylglucosaminyltransferase (GPI-GnT) complex (5); ESCRT I complex (6); ESCRT II complex (3); ESCRT III complex (8); ER ubiquitin ligase complex (1); signal recognition particle receptor complex (2); signal peptidase complex (4); phosphatidylinositol 3-kinase complex (7); oligosaccharyltransferase complex (11); proton-transporting two-sector ATPase complex (63); membrane coat (36); AP-type membrane coat adaptor complex (16); HOPS complex (8); retromer complex (8); retromer, tubulation complex (2); retromer, cargo-selective complex (4); NADH dehydrogenase complex (53); SNARE complex (26); endoplasmic reticulum Sec complex (3); Sec62/Sec63 complex (3); dolichyl-phosphate-mannose-protein mannosyltransferase complex (2); SREBP-SCAP complex (2); proton-transporting two-sector ATPase complex, proton-transporting domain (21); proton-transporting two-sector ATPase complex, catalytic domain (11); VCP-NPL4-UFD1 AAA ATPase complex (4); Vps55/Vps68 complex (2); Derlin-1 retrotranslocation complex (1); GPI-anchor transamidase complex (5); UDP-N-acetylglucosamine transferase complex (3); respiratory chain complex II (succinate dehydrogenase) (7); pore complex (4); PAS complex (3); translocon complex (5); clathrin complex (2); Nem1-Spo7 phosphatase complex (3); Ragulator complex (5); EMC complex (10); plasma membrane protein complex (165); outer mitochondrial membrane protein complex (14); inner mitochondrial membrane protein complex (60); nuclear membrane protein complex (5); transmembrane transporter complex (279); ESCRT IV complex (2)
